# interleukin-7 receptor activity

Organism: Rattus norvegicus
Source: Gene Ontology annotations
Aspect: molecular function
Evidence codes: IBA biological aspect of ancestor; IEA electronic annotation; ISO sequence orthology

Combining with interleukin-7 and transmitting the signal from one side of the membrane to the other to initiate a change in cell activity.

Genes annotated directly (1):
- Il7r (interleukin 7 receptor): enables, IBA; IEA; ISO

Identifier: GO:0004917
Synonyms: IL-7 receptor activity; IL-7R
Parent terms: is a cytokine receptor activity
